Experiment (factor, cell type, genome): CTCF ASTROCYTEOFTHESPINALCORD HG19
Species: Homo sapiens
Database: ChEA3, ENCODE ChIP-seq library
Content: genes bound by the factor in one ENCODE ChIP-seq experiment

Putative targets (1972):
AP2A2, KITLG, IQGAP2, N4BP2, SHC4, RSF1, TMEM105, TLL2, TMEM106A, EMC9, MAP3K10, TEN1-CDK3, FHIP2A, CCDC144CP, OPA1, CRYBB2P1, SEMA3G, IL6R, STOML1, IRAG1-AS1, USP15, SLC9A4, ADRM1, RPS19, SLC31A2,
BRWD3, TGM2, NMUR1, ANKRD18DP, FYTTD1, CAMLG, YTHDC2, SLC48A1, MIR138-1, CCDC63, C1QBP, RERG, MELTF-AS1, DDX20, TWSG1, BLM, SLC25A38, NDUFB3, ACCS, CDC42BPG, COMTD1, ZNF761, LRRC8C, CASTOR3P, NFU1,
SLCO4C1, MAP2K1, TLR10, CPSF1, ZNF701, ZNF525, TPH2, PRAME, RGMB, GGT7, LRRC42, FADS1, TMEM242, CREB3L4, SUGT1, EIF3G, PDGFRL, ODAD1, TSEN2, WIF1, POLDIP3, PRR16, YME1L1, ERMP1, RBPJL,
ABCA3, FLT3LG, UQCRC1, BIRC2, BBS5, BAMBI, CAGE1, ZNF462, ZNF490, CRPPA, SETD6, MTMR6, NEURL3, HTR1E, NME1, NDUFAF4, NOP14, CYB5A, SWAP70, ALDH3A2, ZC3H12C, LRRC58, NSG2, GUCY1B1, PHKG1,
B4GALNT1, HAUS7, HMGB3P1, CIAO3, TAF1C, MIPEP, STIM2, MAPK14, ZNF691, FAM47E-STBD1, BARX2, TBC1D9B, MMP10, SLC37A2, MECR, KCNF1, UNC5B, TLCD1, PIR, ATP10D, ENOX1, CNIH1, TMEM221, USP42, ATAD1,
GPSM2, PTPN18, ZDHHC5, ACBD7, BTBD18, PPIF, PDRG1, DOC2GP, SGCE, JADE1, GRAMD1C, ANO6, PPP1R14A, ATP13A1, UBE2Q2P1, RBBP6, PRPF18, TAF12, TDRKH, NECAP2, NAE1, ZNF337, ELOVL1, XPNPEP3, TPD52L1,
SDHD, STARD10, ZNF607, PPARD, AGO1, MRPS30, LMTK2, SIPA1, ANKRD2, RIMS1, UBE3D, GLIPR1L2, ANKRD52, SPATS2L, ANKRD17, PCDH15, GRK4, CHD9, FXR1, CASP2, ZYG11A, GHITM, MYO18A, TNFRSF21, ATP6V0B,
CGRRF1, SNRK, HOMER3, PAXBP1, ZNF554, SGPP1, PARL, BAK1, CDKN2B-AS1, NABP2, ST3GAL2, CRKL, SPEF2, RNLS, VPS13D, RMDN1, BCAT2, PTGER1, CXCL3, RGPD8, PPM1F, MED17, ARID5A, PELO, FOXA3,
NUDT22, DGAT1, SNORD50B, COG2, PXYLP1, ZNF555, IWS1, TNFRSF14, ZNF3, NPY2R, NFKBIA, MED12L, UTP6, TBC1D20, RAB6A, GUSBP4, IRF9, AHCYL1, EDAR, ZNF772, GAA, RRP12, MLLT11, OCRL, SCO2,
TUBBP5, HAUS6, POLR2J4, BRD7, FCHO2, GNAI1, HS1BP3, RARS1, MIR152, ARHGEF2, CEBPB, RNF141, U2AF1, ZNF674, PCDHB18P, PKHD1L1, ZNF697, ACOT13, ACOT11, TMTC4, ITGA1, STAG3L4, SLC37A4, ECHDC2, FASN,
HINT1, STAG2, PPP4R3B, WRNIP1, IFT38, RPL26L1, SOCS2, TYSND1, SLC35G2, CDH11, PCNX1, MTDH, ANKIB1, ARHGAP22, MYO1D, ITPK1, ZNF611, ISG20, SULF2, IL6ST, EML3, ITPR2, DPP8, SIRT4, TGFBI,
SLC9A8, MDP1, OAT, PPA2, TRPT1, GSTA4, ANKRD46, SPOPL, TMEM51, BAHD1, TREX1, ZNF502, ACP2, MYOF, EAF1, IGBP1, ODAD4, SNX2, FKBP3, NMT2, MRM3, RNF6, SCAF11, CXCL2, KAT6B,
XTBD1, FTSJ3, PSD3, PKN2, MEAK7, NCOR1, SCN2A, CDIPT, ZNF268, NUDT3, MEAF6, AP5M1, DYNLL1, CCR1, NUDT17, CXCL1, SFN, EID2, FBXO42, NOL7, PELI2, GCHFR, ZFAND4, SPATS2, PGAM1,
PCDHGA2, BIRC3, PCDHGB2, KMT2E-AS1, DESI2, EIF4EBP3, EPHA1, CDKN3, CILK1, IGSF9, ABCA15P, CSPP1, CHGB, MIR100HG, KCTD18, CDH2, MND1, KIF22, GPX8, PTGS2, EIF5B, PDSS2, FBXO43, ABR, SLC30A4,
FRG1, ECE2, TTC7B, MSN, CACNG7, SGSM3, ABI1, SOS1, CLDN1, PGM2, EIF2S1, RPL15, HAX1, PCDHGC3, DUSP18, MINDY2, ALG10, LEO1, ZNF346, CNPY1, ATAD2B, ESPL1, TMC5, CNNM3, PCDHGA12,
PDF, RTN4R, SAAL1, ZNF417, FRA10AC1, RUFY4, GDF15, MAPK1, SVIL, NUCKS1, MED23, HCG11, PPAT, ALKBH5, TSSK3, RASGEF1C, AKR1B1, ZEB2, PIGH, ALDH6A1, ANXA5, PRKAG1, HNRNPUL1, TPTE2P6, FAM225B,
ZFAND5, KMT2E, HACD1, SNHG20, CNEP1R1, ZNF568, MKNK2, ATG16L1, SEMA5B, RSBN1L, PARM1, DIRC3, SRGAP1, SLC13A5, COQ10A, PSMD3, CDKN2B, SCARNA2, ANKRD31, KRI1, MMAA, PFDN4, SNORD50A, DRC2, SEPTIN2,
ZNF646, NIP7, KLHDC9, TUBG1, CIB2, ZC3H10, DPP9, ACER2, KAT2B, CDC37L1, IRAK2, SLITRK6, COMMD6, SYT6, LBX2, SLC14A2, KIAA1328, DCTN1, ASB6, ADAM17, TBPL1, ALPL, ANP32B, FAM111A, F5,
MICAL3, MUS81, ARPC3, AQP3, PON3, DAAM2, DHRS13, IGF1, NIPAL3, RNF216, RSPH3, GPR37, NEDD4, MAT2B, OLFML3, PRR23B, RAB2B, THOC5, NTAN1, CCPG1, LAMA3, MAT2A, WRAP73, TUBGCP5, TXNRD1,
PCK2, BEND3, KCNT1, ZDHHC1, BRAT1, SMARCD1, SLC25A48, ARSA, NFATC2, XYLB, CEP135, USP2, GGACT, LMBR1L, ZBTB33, GALNT16, MRPL42, TP53I11, PIK3IP1, PLAGL2, ATP6V0D1, PF4V1, PRELID1, SSBP1, TACR1,
CEP192, GNPDA2, ZNF746, NOTUM, SH3RF1, PRRC2C, CYRIB, GDPD1, PCSK5, CBLN2, OSBPL7, FARS2, RNF144A, STAG1, SEC14L1, TEN1, ABHD8, RRS1, OR2L13, DENR, IFT46, SRSF3, NRG2, MELTF, IL17REL,
CCZ1, ZNF696, MIR1281, AGAP2-AS1, ANXA7, AMIGO3, TUBB2A, GPATCH2, GPRIN1, ZNF25, RAB11FIP2, TMBIM1, CCDC69, GOSR1, RRP1, CTR9, TFAP4, ABHD5, WSCD2, FARP1, PBLD, FAM171B, HTR7, GAMT, ZNF260,
CASP3, CYB561D1, KHDRBS3, TMEM179B, NLE1, CENPV, GOT2, P4HA3, LMBRD1, TRIB2, FAM66C, NUDT16L1, COMMD2, GYG1, CD274, HDDC3, FGF7, RBM15B, ATXN3, NTHL1, SPOCD1, THOC2, ANTXR1, DNM1, DHX8,
TMEM208, ALG13, NR4A3, CCDC87, FITM2, VTI1A, ZCCHC4, COCH, PTPN9, LOH12CR2, MIR130A, MAML2, MB, NBPF10, ROBO1, TAMM41, ZBTB39, RNF215, TSPAN6, CISD3, SLC30A5, MIR145, HSD3B7, TSC2, TGFBR2,
ZNF75D, GMPS, SARAF, PIERCE2, MCM3AP-AS1, METTL6, DCC, CADPS2, PLCB2, FOXM1, IKBKB, CRACR2A, EDEM2, SNX16, SHOC2, UBTD2, PSMC3IP, INPP5E, PRSS48, ZNF594, TFAM, AQR, RADIL, APP, RPL5,
EEF1AKMT2, ATP8B3, ASB8, RPSA, MIR1915, OSGEPL1, FGD6, TSFM, AKAP12, MT1DP, METAP1, TMED1, HIF1AN, BOLA3, SNORD52, STXBP3, GPKOW, PLPP6, RNU4ATAC, ROR1, IRAK4, BACE2, EPB41L4A-AS1, GNB1L, EID2B,
DDX18, KIFC3, FAM66B, BCL2L1, IARS1, STAM2, TTC13, ZNF23, ZFP64, TMEM184A, KCNH4, AMFR, SPRYD7, AAAS, GPRC5A, SLC25A22, PPIL6, COQ10B, POLR2D, KIFAP3, UBR2, ANKS6, MACROH2A2, MAP4K5, SLC16A9,
FAM124A, PRPSAP1, SAT1, IKBKE, NPY1R, SMARCC2, HS3ST3B1, STEAP1B, GLUD2, CRTC3, CCDC6, BDH2, LZIC, NUP43, ANO3, KCNV1, ESS2, GNAS, MAP4K2, FAM225A, FRMD6-AS1, TMEM120A, GULP1, INO80D, PAK6,
ADORA2B, RPL24, EIF2D, DGKD, CCDC149, SLC12A2, PIP5K1C, TEF, FRS3, TIAM1, RPIA, SPOCK1, GPR160, ACTL10, METTL2B, SCAMP1, RUFY2, PCGF1, ZSCAN21, LCN8, AANAT, MILIP, RNF135, SLC27A2, PDS5A,
AGBL3, IPO9, TM2D3, EMP2, UTP25, RFC2, CES3, FANCI, ANKRD44, FA2H, SLAIN2, CREG2, ATMIN, GALNT18, MAPKBP1, EDN1, CT62, MS4A15, BCL2L13, ABCD4, SLC6A15, SH3PXD2A, KLHL27, NSMCE4A, KHDC1,
TMEM18, TOMM6, RINT1, CETN4P, DECR1, MIR184, THAP8, RPGR, GABPB2, SLC66A3, SRF, PARD6G, DIP2B, FOXD1, ARPC1A, LRRC4C, PHTF2, DCAF17, ATM, C2CD5, CGB2, FAM234B, MALL, MCM10, MRPL58,
PABPC4, INPP5F, CHST7, CSDE1, TIPARP-AS1, SLC25A51, ZRANB2, CUX1, EPDR1, RWDD3, RFK, COL8A2, POLR2J, ULK2, CEP120, MIR3185, LRRC20, SYNRG, ARL4A, MZT2A, ZNF282, AOX1, PRDM1, ZNF829, NXPH3,
MAPK8IP3, SLC60A2, DEF8, MAP3K20, SLC35B4, LIMK2, ZNF341, DAPK1, CREM, STK4, NCBP2, TBCA, SLC38A4, RAB12, DET1, SETD1A, PABIR1, PKN3, ITGA6, FAM162A, FAM161B, COX7B, GPR37L1, NOL3, LCN10,
ARHGAP27, CD82, TRIOBP, SNORD1C, ARSK, MIR99AHG, ALOXE3, RIF1, FGFBP2, DNMT3B, MAP4K4, COBLL1, UBXN2B, PPP2CB, LMO1, COIL, TRAF4, PLXNB3, ATP6V1D, RND3, CNPPD1, FBXL8, PKIG, RPL38, ALG10B,
ZC4H2, SLC35B2, EXD3, H4C5, TAF15, TNIK, KIZ, OSBPL3, GRIN2C, APBB2, VPS13C, BICDL3P, PLCB3, PTP4A2, RUSC2, CSK, PPOX, MOB3B, TM4SF1, TTLL4, SYCE3, NKIRAS1, FAM131C, RGS20, SLC9A1,
ACYP2, INTS1, TMT1B, FBXO34, GMFB, TSSK6, P2RY2, CELF1, AGFG1, EFHD1, PIPOX, GJC3, HOOK2, KY, OXR1, FNDC1, CPEB3, NUCB1, LRP2, RAD51D, SLC29A3, BUB3, VIM, TCHP, KCNK5,
FXYD7, ALKBH2, GPCPD1, GRIK4, FBXL9P, SCRN2, HPS6, PIGC, TIMM8B, TOX4, HACE1, EPRS1, H3C6, IFFO1, IER2, FBXO7, NCEH1, MARCHF3, PDCD11, CHMP5, TNS1, DNAJC11, CAPN5, PXN, STARD8,
EIF1B-AS1, LXN, CAB39L, SV2B, PPP1CA, RUBCN, TLE3, TUFM, IL12A, ATP6V0E2, HSD17B6, APOO, IRF1, KHK, HELQ, TMEM255B, TMED3, MIR663A, ITGB3, PYGO2, THAP2, ZSCAN12, KCNS1, SECISBP2L, MOB1B,
HOXD10, PLK2, BCL7C, SRM, SLC5A10, ARHGAP40, NDUFB11, PDGFD, OSBPL6, MATK, LIX1, IER3, SLC19A2, TALDO1, MIR197, REXO2, GRIN3B, ZNF354A, FRMD5, FAM199X, RASGRP1, TMBIM4, GEMIN4, RAB14, CAMTA2,
SLC61A1, ABLIM3, SNRPE, CHAC2, OVCA2, NCKIPSD, LENG1, XKR5, PSMB7, CCDC88A, COPS8, SPTSSB, ZNF638, RNF150, ATN1, TP53, PPP1R21, NOC3L, LINC00466, EPB41L2, AP3M2, HM13, ST6GALNAC2, ALCAM, RPL29,
FRG1BP, NME1-NME2, CNNM4, GRK2, ODAD3, RNF152, PUS7L, IRS1, EXD1, RAI1, ZNF140, AADAT, SPECC1, CAPZA2, ZNF34, CCND1, LCAT, SCG2, SEPTIN9, CLOCK, TNR, POLM, DEF6, VPS13A, CALHM5,
TMEM131L, EHD3, HSPA2, RNF7, PSMB4, ZNF593, TMED8, WDR41, RPS20, KDELR1, TMEM135, H3C2, OMA1, ANKRD30BL, SPRY4, ANK3, GEM, PRSS12, RAPGEF3, DUSP12, NAPB, ABCA2, PRICKLE2, NBN, TMEM97,
TCTN3, NCOA4, SRRM3, FAM171A2, HS3ST1, HNRNPU, WFDC10A, PTPRE, TK2, SLC25A4, THUMPD1, CMTM4, PMPCB, MESTIT1, MAPT, BOLA3-DT, LSM11, DAB2, USP25, KRT15, B3GALT4, ZNF385A, BTN2A1, EXTL3, CLGN,
TMEM63A, ANKRD20A2P, UBE2O, PDZD9, SCN3A, ERLIN2, SPAST, TRADD, YDJC, EML5, OS9, RPL39L, TMEM65, COX15, MRM1, CITED2, ASF1A, SNHG11, RNF224, TTYH1, UBE2L6, MFSD11, LINC00482, SAE1, BCRP2,
SOAT1, CLIP3, KIF21A, CDC25B, SPEF1, ATP1A1, GPR156, SNX7, C1R, DDOST, EP400, RBM17, SYNE2, SRSF10, SNORA17A, FYN, ZNF767P, ZNF548, ADCK5, COQ2, ANKRD39, PALM3, NTRK2, TMEM170A, IL17D,
NR2C1, CDC27, NEFL, STEAP1, LAMTOR1, PAICS, TRAF6, EEA1, PCDHGB7, TTC33, YTHDF2, FDX1, SFI1, ANGPT2, CREBBP, DTD1, ZNF398, CERCAM, PCCB, ADAMTS17, ST3GAL5, SNX13, CYB5R4, HEBP2, CSTF3,
ATP7A, PCGF5, TTC5, UBL7, DDX46, BIK, RHOT1, MAP2K7, C2CD3, DMAP1, COMMD8, TDRD7, GPRC5B, FAF2, SRXN1, OTUD3, GAL3ST4, FASTKD5, CD80, RGS7BP, DOCK6, ALAD, RSAD1, POFUT1, COPS4,
ZFP36L1, EXOSC6, UBQLN4, SLC16A14, BECN1, CCDC150, TAFA2, TIMCC, ZC3H7A, ELOVL2, SMTNL2, HNRNPK, IL1RAP, KAT5, TMC7, TEX261, TBPL2, PRDM5, TPGS2, B3GLCT, LAMC3, SORL1, PIGF, RIOK1, FGFR1,
ADSS2, SNAR-G1, BOLL, RPRM, CATSPERD, NOXA1, SELENOT, STAU2, PDE4A, NRIP2, CORO1C, VPS8, MRPL17, ACKR3, PIGO, UBA6, WNT1, SUFU, VGLL3, HLCS, PEG10, EXOG, ANKRD20A3P, PRIMPOL, CALB2,
MDC1, ZNF670-ZNF695, HSPH1, ELAPOR2, GTPBP10, SYS1-DBNDD2, DPYSL3, TOR2A, ADGRG3, CD55, ATP6V1G2, SLC26A6, PLPP3, PCDHB10, NFKBIL1, FLRT3, EI24, SLC25A44, AARS2, CDC42SE1, PRPF6, NLRX1, TRO, SH3GL1, CRBN,
USP4, B3GALNT2, SAMD8, PKHD1, CCDC7, XPR1, LSM4, MIR3188, MAP7, WIPF2, H4C4, ADAM32, LINC00254, SEC62, IGF1R, LMCD1, HECTD2, TK1, STEAP2, LRIF1, ERAP1, PLEKHG2, ZBTB45, ABCB7, SRSF9,
R3HCC1, AP4B1, MRPL39, ORC2, RFESD, GSTM1, RBM19, DAPK3, ATXN7L1, ZFC3H1, SVIP, BMPER, BOD1L1, CAMK2D, KRTCAP2, ALG5, FAM3C, DDX52, VPS25, RAX, RAB24, PXDC1, HGF, TEX22, C1QL4,
AFMID, HSPA4L, MIS18BP1, PCDHGA9, POLR2J3, FXN, SGTA, KCTD6, ZNF256, TMEM116, SNRPD1, IBA57, MIR636, GCLC, DENND6B, PPME1, KRIT1, GDPD2, YLPM1, MIR1247, SDC1, MAPK1IP1L, KLHL42, DHRS7, RBM10,
TRHDE, SMCP, ANKH, IGFBP5, SLTM, MAP3K6, TMEM150C, NIPSNAP2, ARL2-SNX15, PCDHAC1, HIVEP3, GGNBP1, DNLZ, POU2F1, METTL5, RHCG, GOLPH3L, PAK1, EMID1, PARK7, CLTB, ULK3, MAP3K5, ZNF280C, AXDND1,
SLC44A3, H1-1, KLHL8, CFAP58, CADM1, SNAPC5, BCAS4, CCDC83, EHD1, ZNF783, BYSL, IFI35, TMX4, POLR2C, RAB21, MZT2B, SH3GLB1, AP4E1, LRRC36, ROR2, ANKRD13D, CUL5, MOGS, EIF3F, MICU2,
DHX34, DPH7, MAP2, CRLF3, ZC3H13, PKNOX2, ZNF589, STYK1, PSMD8, HYCC1, RBM7, RAB3IP, ERP29, UBFD1, MEST, PHAX, RBM45, GALNT11, PNPLA4, MPP2, EIF2B4, RPL10A, ALG3, ABHD6, RPP40,
ALDH7A1, HPD, TBC1D14, HSF2, SNAI1, GALNT4, HIC1, FSD1L, EEF2K, QSER1, TRIM23, PRSS30P, ABHD15, TOMM22, FBLN1, SYS1, NAA20, NXN, TLR1, MRGPRF, DIAPH1, CDC73, FAM133B, ADPRS, APBA3,
CLU, ZNF592, GLTP, ZNF70, RANGAP1, GATA6, CBR4, KLHL3, TMEM44, TBCE, CCDC142, NEXMIF, PAFAH2, DYNLT5, UBXN4, ABHD3, TLR6, ANXA2P2, MIR22, RNF43, RHOC, NOM1, MYO5B, AIF1L, SCNN1G,
CD8A, FLNB, MCFD2, ALKBH4, PPP1CB, ZDHHC6, GSTP1, SLC22A17, SCAF8, CA13, FUZ, POMT2, RP9, TMCO6, ZNF221, PPT1, DMAC2, TM7SF3, C1RL, BNC2, GPHA2, NOB1, MDM2, PAIP2, VCF2,
COL23A1, ANKRD6, SH3BGRL3, TGFB1, EOMES, OSBPL8, POLR3B, RNF39, PLEKHA8P1, ERMN, TONSL, INSYN2B, CAB39, FIBP, SNX3, MBD2, PPP6C, PRTFDC1, NANS, RPL11, PRKCG, CASP7, MTMR9, RNF216P1, MRPS2,
TNFRSF11A, GATAD1, ASNS, PRPF40B, PSMD9, DPY19L1, DOP1A, RND1, CCDC127, PPP1R9A, TPPP3, CNTN5, ZNF620, GDE1, KCTD12, PPP1R3A, C1S, BATF2, SGPL1, AXIN1, MARCHF7, ZKSCAN7, PREP, MNMIP1, VPS18,
VPS4A, MTERF1, JAK2, ATOX1, ZNF585B, TRPC4AP, RPL36A, RELT, SCO1, GALT, GRPR, MOB3A, SCAP, ROM1, SNX19, TSLIG3C, TRIM41, CLDN6, CCBE1, MIEN1, GYS1, TMEM184C, ARL2, UTP23, HYKK,
GATB, BRWD1, PRSS50, AFF1, TAF13, SBK2, MIR1322, FUCA1, FXR2, ZNF814, TTBK2, MED4, QDPR, BICRA, FAM50B, TRAPPC3, SIDT1, LUC7L2, NOL9, COG8, MARCHF5, EXT2, SLC25A37, SNAR-I, KCNJ11,
TAF1B, PCDHGA10, EPHA4, SEC22C, CHD1L, HBQ1, FBXO4, LRRC8C-DT, DNMBP, P4HA1, CGB1, WDR70, CCDC92, CAPG, PARP1, LRRC71, BPGM, GPAT4, TRIM3, PEX1, POFUT3, RETREG2, SPATA20, LINC00475, SGCZ,
ANKRD20A5P, CNOT10, DCUN1D4, CIDEB, ZNF219, TGFB2, HACL1, FBXO6, MTHFD1L, CX3CL1, RGS9, DDX47, P2RX4, TP53BP1, LIN9, KIFBP, COL6A4P1, TRAM1, POLR2H, MLKL, CYBRD1, CCDC59, ARF4, CENPF, MREG,
EP300, SF3A3, KCTD19, UTP3, BACH2, NDUFB10, LRRC59, MBD1, ARL8B, RPL36, FNTB, RHOT2, PTPRM, KCNC1, SNORD111B, ZDHHC18, CASD1, TMCO1, PDS5B, NOP10, ANKRD10, CDKN2A, COL21A1, MARVELD2, CXCL5,
PTPRU, REPS1, RPP14, SCARA5, TAB1, FRY, PARP3, MMP14, ATXN1, EFCAB10, MTCH2, GSS, MICAL1, LRRTM3, OXTR, N4BP1, BTC, KANK1, TTPAL, PCP4, CYP1B1, KRT20, SYNM, C2CD4A, UBOX5,
BMPR1B, NDUFA6, HYCC2, CCDC90B, GLB1L3, SPG11, PLEKHJ1, PCDHB7, KDM1A, RNF123, VPS37D, NEK5, TMOD4, ZNF670, ZNF559-ZNF177, LAMA2, NHLRC1, ADD2, ELAVL4, CATSPERT, RBM34, ITGA10, GDF6, RNF146, STIP1,
EIF1B, STX11, MIR330, CYP4V2, YKT6, GALNT14, GSTZ1, SNX17, PPIH, EPHB1, VIRMA, SKIC3, SRP9, SNHG7, SLC25A5-AS1, TBL2, NPPC, GFM1, SACK1D, ARMC5, NDUFB7, RFFL, VEZT, POLR3A, ZNF425,
ADAM30, CAPN1, SYCP2L, RPS3A, BTBD17, ZNF786, ADCY1, TIPRL, MIR155HG, CYP7B1, RALGAPA1, NMB, CEMIP2, TNIP2, ECI1, SLC38A11, P4HTM, NADK2, MYH7B, MYO1B, DCLRE1B, DNMT3A, CPE, HOXC10, RPL26,
BACE1, KCNH1, ALDH5A1, NCKAP1, F2R, PRDX5, PINK1, KCNJ6, PCGEM1, CFAP251, LPGAT1, ZC3H6, CAV1, NUS1, ZNF843, TMEM106C, REEP5, GREB1L, ABCA17P, SRSF4, PIN1, LIN7B, ANKRD63, GRSF1, SNAR-G2,
CELF5, MIR449C, VPS36, IZUMO4, CDK17, CDCA8, ABCE1, RABGGTA, SPARC, TMPRSS12, RPL36A-HNRNPH2, MKNK1, LPAR1, DTWD2, SETDB2, FAF1, TRAPPC5, RCAN2, ZNF765, TCAM1P, RAB11A, UBE4B, ERCC6, ZNF212, KIF20B,
ATP5MK, METTL2A, MYC, TADA2B, DAGLA, TPR, EHD2, TMEM219, FAM43A, ZC3H7B, SSBP4, MBTPS2, TINF2, GUSBP1, LINC00240, ZBBX, PCNA, MAP6D1, RPS15, RIGI, MSL1, BCAR3, ENDOG, FBXO46, TP53BP2,
PCBP2, API5, FAM8A1, NCOA3, BAG1, CTNNA2, MRPS33, NOL11, MIR4645, EARS2, HMSD, ZNHIT6, KIF9-AS1, PSMD6, SLC39A1, CARM1, PTP4A1, DPEP3, PTPRK, BORCS5, PANK2, CMTR2, PRKAA1, ZNF266, STAMBPL1,
COG3, PLAAT4, SLC19A1, UBA6-DT, ADAMTS1, LIN54, ST13, AMDHD1, ELMOD2, TBC1D25, CATSPER4, ETS2, PPIB, PRKCQ, HADHB, SNX18, DUSP11, TPST1, SMIM11, CCZ1B, RP9P, CCDC144A, CPNE4, MYSM1, PHLDA1,
ARHGEF16, HADHA, NID1, PCDHA3, ZNF180, GLIPR1L1, KNL1, MRPL23, RPLP0, ZNF114, DBNDD1, TMEM272, NDUFAB1, ASNSD1, IFI27L2, ZNF585A, MIR3939, HAPLN2, RPL23AP82, ABCC10, PLA2G3, POLR1F, CDS2, FANK1, SRGAP3,
CIRBP-AS1, MIR4521, BNIP1, ZNF883, DYNC2H1, FBXW5, ATP5ME, POLR3E, COL6A2, MIF4GD, PRKAB2, TBX6, LRWD1, PYROXD1, DENND4B, MAN2C1, MORF4L2, VTA1, SCAI, HINT3, UQCRQ, ARV1, FGFR4, MIR3661, SMPD2,
ELOVL7, SOX13, RNF214, HEATR5A, MYCBPAP, RSL24D1, UBAC1, ENOSF1, NDST3, RAB1A, HECW2, RBM48, TOMM20L, ARHGDIA, GNPTAB, SREK1IP1, TRA2B, GAPVD1, FAM66D, PCDHGA11, XKR8, AURKAIP1, CEBPA, TMEM134, MAST1,
INKA2, MINDY4, KDM3B, MRPL38, PRICKLE3, RPS4X, GGCX, NDUFV1, PXK, CATSPERG, CLUL1, TBX1, MRPL34, GUCY2EP, HIBCH, RGPD5, PSMD11, IFI6, CPNE3, SLC36A1, CLCF1, NDRG1
